orofaciodigital syndrome II
Rattus norvegicus, Alliance of Genome Resources disease annotations

An orofaciodigital syndrome that is characterized by cleft lip/palate, lobulated tongue with nodules, dental anomalies including tooth agenesis, maxillary hypoplasia, conductive hearing loss, and poly-, syn-, and brachydactyly that has material basis in compound heterozygous mutation in the NEK1 gene on chromosome 4q33.

Identifier: DOID:0060959
Synonyms: Mohr Syndrome; Oral-facial-digital syndrome, type 2; Oral Facial Digital Syndrome, Type II; orofaciodigital syndrome 2
Parent terms: is a autosomal recessive disease; is a orofaciodigital syndrome
Evidence codes: IEA electronic annotation

Associated genes (1):
- Nek1 (NIMA-related kinase 1): implicated via orthology, IEA based on NEK1 (Hsa)
